Organism: Homo sapiens
Source: Harmonizome
SNP-phenotype association p-values curated from published GWAS

ADCY2, SOX6, GJA3, SH2D4B, SLC44A5, SMARCAD1 (gastrointestinal carcinoma; A gastrointestinal system cancer that has_material_basis_in epithelial cells. (Human Disease Ontology, DOID_0050922))
GATAD2B, SLC39A1, EPB41L2, LOC343052, DENND4B, LOC400794 (hyperkinetic seizures; Seizures with increase in rate of ongoing movements or inappropriately rapid performance of a movement involving predominantly proximal limb or axial muscles producing irregular sequential ballistic movements, such as pedaling, pelvic thrashing, rocking movements. (Human Phenotype Ontology, HP_0011174))
FUT6, FUT8, HNF1A, MGAT5, B3GAT1 (abnormality of polysaccharide metabolism; An abnormality of the metabolism of polysaccharide. (Human Phenotype Ontology, HP_0011012))
DDX39B, POU5F1, PSORS1C1, SLC22A23, LGR4, ITLN2 (abnormality of epidermal morphology; An abnormality of the morphology of the epidermis. (Human Phenotype Ontology, HP_0011124))
PRIMA1, SLC2A13, MTUS2, NEDD4L, ADARB2, KCNMA1 (insomnia)

Collection: GWASdb SNP-Phenotype Associations
